Organism: Homo sapiens
Source: Harmonizome dataset GeneRIF Biological Term Annotations
Set type: biological term
Association: gene-biological term associations from literature-supported statements describing functions of genes
Measurement: association by literature curation

Genes (26):
- BTK (Bruton tyrosine kinase)
- TBX21 (T-box transcription factor 21)
- PGF (placental growth factor)
- AQP9 (aquaporin 9)
- MIR125B1 (microRNA 125b-1)
- NPSR1 (neuropeptide S receptor 1)
- VDR (vitamin D receptor)
- AGTR2 (angiotensin II receptor type 2)
- AGTR1 (angiotensin II receptor type 1)
- SERPINA1 (serpin family A member 1)
- PPARG (peroxisome proliferator activated receptor gamma)
- INSR (insulin receptor)
- PLAT (plasminogen activator, tissue type)
- IGF1 (insulin like growth factor 1)
- TRPV1 (transient receptor potential cation channel subfamily V member 1)
- MMP2 (matrix metallopeptidase 2)
- HLA-DRB1 (major histocompatibility complex, class II, DR beta 1)
- SNCA (synuclein alpha)
- HYAL1 (hyaluronidase 1)
- SPINK1 (serine peptidase inhibitor Kazal type 1)
- HAMP (hepcidin antimicrobial peptide)
- KCNH2 (potassium voltage-gated channel subfamily H member 2)
- COL2A1 (collagen type II alpha 1 chain)
- NR1D1 (nuclear receptor subfamily 1 group D member 1)
- AQP7 (aquaporin 7)
- CD247 (CD247 molecule)

Set: distorted
